DNA integration
Dictyostelium discoideum, Gene Ontology annotations

The process in which a DNA segment is incorporated into another, usually larger, DNA molecule such as a chromosome.

Identifier: GO:0015074
Parent terms: is a DNA metabolic process
Aspect: biological process
Evidence codes: IEA electronic annotation

Genes annotated directly: involved in, IEA (50):
DDB_G0267178 DDB_G0267182 DDB_G0267188 DDB_G0267206 DDB_G0267210 DDB_G0267236 DDB_G0267240 DDB_G0267244 DDB_G0267248 DDB_G0267258 DDB_G0267294 DDB_G0267296 DDB_G0267304 DDB_G0267306 DDB_G0267322 DDB_G0267326 DDB_G0267342 DDB_G0267356 DDB_G0267362 DDB_G0268958 DDB_G0270824 DDB_G0270954 DDB_G0271422 DDB_G0272554 DDB_G0274645
DDB_G0276645 DDB_G0278221 DDB_G0280521 DDB_G0281535 DDB_G0282083 DDB_G0282355 DDB_G0283133 DDB_G0284829 DDB_G0286503 DDB_G0287117 DDB_G0290955 DDB_G0291217 DDB_G0292272 DDB_G0292352 DDB_G0292954 DDB_G0294220 DDB_G0294236 DDB_G0294256 DDB_G0294280 DDB_G0294288 DDB_G0294310 DDB_G0294332 DDB_G0294336 DDB_G0294358 DDB_G0294372
